choline dehydrogenase activity
Escherichia coli K-12, Gene Ontology annotations

Catalysis of the reaction: A + choline = AH(2) + betaine aldehyde.

Identifier: GO:0008812
Parent terms: is a oxidoreductase activity, acting on CH-OH group of donors
Aspect: molecular function
Evidence codes: IBA biological aspect of ancestor; IDA direct assay; IEA electronic annotation

Genes annotated directly (1):
- betA (choline dehydrogenase): enables, IDA PMID:3512525; IEA; IBA
